Organism: Homo sapiens
Source: Enrichr library Rummagene signatures
Set type: gene sets mined from supplementary tables of open-access papers
Resource: https://rummagene.com/

Labelled up (80):
- CD72 (CD72 molecule)
- SIGLEC1 (sialic acid binding Ig like lectin 1)
- HGF (hepatocyte growth factor)
- SLC37A2 (solute carrier family 37 member 2)
- IFIT3 (interferon induced protein with tetratricopeptide repeats 3)
- PIK3AP1 (phosphoinositide-3-kinase adaptor protein 1)
- GBP1 (guanylate binding protein 1)
- PTGER4 (prostaglandin E receptor 4)
- CD274 (CD274 molecule)
- CD36 (CD36 molecule (CD36 blood group))
- APOBEC1 (apolipoprotein B mRNA editing enzyme catalytic subunit 1)
- CCL22 (C-C motif chemokine ligand 22)
- UBA7 (ubiquitin like modifier activating enzyme 7)
- C3AR1 (complement C3a receptor 1)
- CASP4 (caspase 4)
- HERC6 (HECT and RLD domain containing E3 ubiquitin protein ligase family member 6)
- DHX58 (DExH-box helicase 58)
- GBP2 (guanylate binding protein 2)
- ADM (adrenomedullin)
- GBP4 (guanylate binding protein 4)
- BATF (basic leucine zipper ATF-like transcription factor)
- SAMSN1 (SAM domain, SH3 domain and nuclear localization signals 1)
- CD69 (CD69 molecule)
- MX1 (MX dynamin like GTPase 1)
- TLR1 (toll like receptor 1)
- FOS (Fos proto-oncogene, AP-1 transcription factor subunit)
- ISG15 (ISG15 ubiquitin like modifier)
- PSMB9 (proteasome 20S subunit beta 9)
- IL1B (interleukin 1 beta)
- TNFAIP2 (TNF alpha induced protein 2)
- ITGA4 (integrin subunit alpha 4)
- ARRDC3 (arrestin domain containing 3)
- IFIH1 (interferon induced with helicase C domain 1)
- CASP5 (caspase 5)
- BORA (BORA aurora kinase A activator)
- CD83 (CD83 molecule)
- CXCL13 (C-X-C motif chemokine ligand 13)
- OAS2 (2'-5'-oligoadenylate synthetase 2)
- TNFRSF1B (TNF receptor superfamily member 1B)
- PSMB8 (proteasome 20S subunit beta 8)
- LGALS3BP (galectin 3 binding protein)
- TRAF1 (TNF receptor associated factor 1)
- EBI3 (Epstein-Barr virus induced 3)
- EVI2A (ecotropic viral integration site 2A)
- CXCL10 (C-X-C motif chemokine ligand 10)
- NOS2 (nitric oxide synthase 2)
- MX2 (MX dynamin like GTPase 2)
- STAP1 (signal transducing adaptor family member 1)
- IRAK3 (interleukin 1 receptor associated kinase 3)
- CCL4 (C-C motif chemokine ligand 4)
- IL10 (interleukin 10)
- WAS (WASP actin nucleation promoting factor)
- CCL4L1 (C-C motif chemokine ligand 4 like 1)
- RGS1 (regulator of G protein signaling 1)
- CCL4L2 (C-C motif chemokine ligand 4 like 2)
- ID1 (inhibitor of DNA binding 1)
- FABP4 (fatty acid binding protein 4)
- TRPS1 (transcriptional repressor GATA binding 1)
- MID1 (midline 1)
- RASSF4 (Ras association domain family member 4)
- GBP7 (guanylate binding protein 7)
- SIGLECL1 (SIGLEC family like 1)
- MKI67 (marker of proliferation Ki-67)
- MSR1 (macrophage scavenger receptor 1)
- SERPING1 (serpin family G member 1)
- RSAD2 (radical S-adenosyl methionine domain containing 2)
- STAT1 (signal transducer and activator of transcription 1)
- SYK (spleen associated tyrosine kinase)
- PARP14 (poly(ADP-ribose) polymerase family member 14)
- SIGLEC24P (sialic acid binding Ig like lectin 24, pseudogene)
- GBP3 (guanylate binding protein 3)
- BLNK (B cell linker)
- FCER1G (Fc epsilon receptor Ig)
- OAS3 (2'-5'-oligoadenylate synthetase 3)
- VAV1 (vav guanine nucleotide exchange factor 1)
- C5AR1 (complement C5a receptor 1)
- ARHGAP25 (Rho GTPase activating protein 25)
- RASGEF1B (RasGEF domain family member 1B)
- EPSTI1 (epithelial stromal interaction 1)
- CD93 (CD93 molecule)

Gene set: PMC8269631-Table 9.Xlsx-Match To 28 Datasets up-Unnamed 1
Study: PMC8269631
